# rad1

Organism: Homo sapiens
Source: Harmonizome dataset GeneRIF Biological Term Annotations
Set type: biological term
Association: gene-biological term associations from literature-supported statements describing functions of genes
Measurement: association by literature curation

RAD1 checkpoint DNA exonuclease. This gene encodes a component of a heterotrimeric cell cycle checkpoint complex, known as the 9-1-1 complex, that is activated to stop cell cycle progression in response to DNA damage or incomplete DNA replication. The 9-1-1 complex is recruited by RAD17 to affected sites where it may attract specialized DNA polymerases and other DNA repair effectors. Alternatively spliced transcript variants of this gene have been described. [provided by RefSeq, Jan 2009] (NCBI Entrez Gene Database, 5810)

Genes (5):
HUS1B, RAD1, ERCC4, RAD9A, HUS1
